Organism: Homo sapiens
Source: Harmonizome dataset CTD Gene-Chemical Interactions
Set type: chemical
Association: gene-chemical associations by manual literature curation
Measurement: association by literature curation

Genes (2):
- ALOX5 (arachidonate 5-lipoxygenase)
- ITGAM (integrin subunit alpha M)

Gene list: tepoxalin
A hydroxamic acid obtained by formal condensation of the carboxy group of 3-[5-(4-chlorophenyl)-1-(4-methoxyphenyl)pyrazol-3-yl]propanoic acid with the amino group of N-methylhydroxylamine. It is used in veterinary medicine for the control of pain and inflammation caused by musculoskeletal disorders such as hip dysplasia and arthritis in dogs. (Chemical Entities of Biological Interest Ontology, CHEBI_76277)
Link: http://ctdbase.org/detail.go?type=chem&acc=C073135
